Compound: MNI-caged-L-glutamate
Species: Homo sapiens
Database: Probes & Drugs

Targets (4):
- CYP1A2 (cytochrome P450 family 1 subfamily A member 2): biochemical pActivity 4.5
- KMT2A (lysine methyltransferase 2A): biochemical pActivity 4.4
- LEF: biochemical pActivity 4.9
- MEN1 (menin 1): biochemical pActivity 4.4
